alkaptonuria
Homo sapiens, Rat Genome Database disease ontology annotations

An amino acid metabolic disorder that involves phenylalanine and tyrosine metabolism with the accumulation of homogentisic acid, a toxic tyrosine byproduct.

Identifier: DOID:9270
Synonyms: AKU; Alcaptonuria; Alcaptonurias; HGD-RELATED CONDITION; homogentisate 1,2-dioxygenase deficiency; Homogentisic Acid Oxidase Deficiency
Parent terms: is a amino acid metabolic disorder
Child terms with annotated genes: Alkaptonuric Ochronosis (1)
Evidence codes: EXP inferred from experiment; IAGP association of genotype and phenotype; ISS sequence or structural similarity

Genes annotated directly (1):
- HGD (homogentisate 1,2-dioxygenase): EXP from CTD; IAGP from ClinVar; IAGP from OMIM; 40 more
